nephric duct of female, mesonephric portion
Mus musculus, Alliance of Genome Resources curated wild-type expression

Identifier: EMAPA:28924
Parent terms: is a nephric duct, mesonephric portion; part of mesonephros of female; part of nephric duct of female
Aspect: anatomical structure

Genes expressed here (67):
- Mup11 (major urinary protein 11): (TS21, RNA in situ)
- Shh (sonic hedgehog signaling molecule): (TS20, RNA in situ); (TS20, RNA in situ) PMID:17452023
- Mybpc1 (myosin binding protein C, slow-type): (TS21, RNA in situ)
- Tgfbi (transforming growth factor, beta induced): (TS20, RNA in situ); (TS21, RNA in situ)
- Lgals1 (lectin, galactose binding, soluble 1): (TS21, RNA in situ)
- Tgfbr1 (transforming growth factor, beta receptor I): (TS21, RNA in situ) PMID:21491542; (TS21, RNA in situ)
- Rbp1 (retinol binding protein 1, cellular): (TS21, RNA in situ)
- Enc1 (ectodermal-neural cortex 1): (TS21, RNA in situ)
- Osr2 (odd-skipped related 2): (TS21, RNA in situ) PMID:21491542; (TS21, RNA in situ)
- Tgm5 (transglutaminase 5): (TS21, RNA in situ)
- Rhoa (ras homolog family member A): (TS20, RNA in situ)
- Nphp1 (nephronophthisis 1 (juvenile) homolog (human)): (TS21, RNA in situ)
- Tshz3 (teashirt zinc finger family member 3): (TS21, RNA in situ)
- Igfbp2 (insulin-like growth factor binding protein 2): (TS21, RNA in situ)
- Scnn1b (sodium channel, nonvoltage-gated 1 beta): (TS21, RNA in situ); (TS21, RNA in situ) PMID:21491542
- C4b (complement C4B): (TS21, RNA in situ)
- Emilin1 (elastin microfibril interfacer 1): (TS21, RNA in situ)
- Smoc2 (SPARC related modular calcium binding 2): (TS21, RNA in situ) PMID:21491542; (TS21, RNA in situ)
- Lhx1 (LIM homeobox protein 1): (TS21, RNA in situ); (TS21, RNA in situ) PMID:21491542; 2 more
- Pid1 (phosphotyrosine interaction domain containing 1): (TS21, RNA in situ)
- Mfap4 (microfibrillar-associated protein 4): (TS21, RNA in situ)
- Nr2f2 (nuclear receptor subfamily 2, group F, member 2): (TS21, RNA in situ)
- Tdrkh (tudor and KH domain containing protein): (TS21, RNA in situ)
- Slc3a1 (solute carrier family 3, member 1): (TS21, RNA in situ)
- Egfl6 (EGF-like-domain, multiple 6): (TS21, RNA in situ)
- C1qa (complement component 1, q subcomponent, alpha polypeptide): (TS20, RNA in situ)
- Synpo (synaptopodin): (TS21, RNA in situ)
- Lix1l (Lix1-like): (TS21, RNA in situ)
- Prdm1 (PR domain containing 1, with ZNF domain): (TS21, RNA in situ)
- Wnt7b (WNT family member 7B): (TS20, RNA in situ); (TS20, RNA in situ) PMID:17452023
- Meg3 (maternally expressed 3): (TS21, RNA in situ)
- Itga4 (integrin alpha 4): (TS21, RNA in situ) PMID:21491542; (TS21, RNA in situ)
- Pdgfra (platelet derived growth factor receptor, alpha polypeptide): (TS21, RNA in situ)
- Col18a1 (collagen, type XVIII, alpha 1): (TS20, RNA in situ)
- Aldh1a2 (aldehyde dehydrogenase family 1, subfamily A2): (TS21, RNA in situ)
- Lef1 (lymphoid enhancer binding factor 1): (TS21, RNA in situ)
- Esr1 (estrogen receptor 1 (alpha)): (TS22, RNA in situ) PMID:10330493
- Ltbp1 (latent transforming growth factor beta binding protein 1): (TS20, RNA in situ)
- Spint2 (serine protease inhibitor, Kunitz type 2): (TS20, RNA in situ) PMID:17452023
- Cdh11 (cadherin 11): (TS21, RNA in situ)
- Pcnt (pericentrin (kendrin)): (TS20, RNA in situ) PMID:21491542; (TS20, RNA in situ)
- Mbtps1 (membrane-bound transcription factor peptidase, site 1): (TS21, RNA in situ)
- Apcdd1 (adenomatosis polyposis coli down-regulated 1): (TS21, RNA in situ)
- Fbn2 (fibrillin 2): (TS20, RNA in situ)
- Wnt5a (WNT family member 5A): (TS21, RNA in situ)
- Enpep (glutamyl aminopeptidase): (TS21, RNA in situ) PMID:21491542; (TS21, RNA in situ)
- Kpna2 (karyopherin subunit alpha 2): (TS20, RNA in situ)
- Cd24a (CD24a antigen): (TS20, RNA in situ); (TS20, RNA in situ) PMID:21491542
- Aff3 (AF4/FMR2 family, member 3): (TS21, RNA in situ)
- Cthrc1 (collagen triple helix repeat containing 1): (TS20, RNA in situ); (TS20, RNA in situ) PMID:21491542
- Ofd1 (OFD1, centriole and centriolar satellite protein): (TS21, RNA in situ)
- Olfml3 (olfactomedin-like 3): (TS21, RNA in situ)
- Lamb1 (laminin B1): (TS20, RNA in situ) PMID:17452023; (TS20, RNA in situ) PMID:21491542; 1 more
- Cdkn1a (cyclin dependent kinase inhibitor 1A): (TS21, RNA in situ)
- Psd2 (pleckstrin and Sec7 domain containing 2): (TS20, RNA in situ); (TS21, RNA in situ)
- Ddr2 (discoidin domain receptor family, member 2): (TS21, RNA in situ)
- Greb1 (gene regulated by estrogen in breast cancer protein): (TS20, RNA in situ); (TS20, RNA in situ) PMID:21491542
- Tmem147 (transmembrane protein 147): (TS21, RNA in situ); (TS21, RNA in situ) PMID:21491542
- Sema5a (sema domain, seven thrombospondin repeats (type 1 and type 1-like), transmembrane domain (TM) and short cytoplasmic domain, (semaphorin) 5A): (TS21, RNA in situ)
- Ywhab (tyrosine 3-monooxygenase/tryptophan 5-monooxygenase activation protein, beta polypeptide): (TS20, RNA in situ)
- Clp1 (CLP1, cleavage and polyadenylation factor I subunit): (TS20, RNA in situ) PMID:21491542; (TS20, RNA in situ)
- Ackr3 (atypical chemokine receptor 3): (TS21, RNA in situ)
- Col23a1 (collagen, type XXIII, alpha 1): (TS21, RNA in situ)
- Lama1 (laminin, alpha 1): (TS20, RNA in situ); (TS20, RNA in situ) PMID:21491542
- Col5a2 (collagen, type V, alpha 2): (TS20, RNA in situ)
- Col6a3 (collagen, type VI, alpha 3): (TS20, RNA in situ)
- Col9a1 (collagen, type IX, alpha 1): (TS21, RNA in situ)
